Gene list: sstr5
Species: Homo sapiens
Database: Harmonizome dataset GeneRIF Biological Term Annotations
Description: somatostatin receptor 5. Somatostatin and its related peptide cortistatin exert multiple biological actions on normal and tumoral tissue targets by interacting with somatostatin receptors (SSTRs). The protein encoded by this gene is one of the SSTRs, which is a multi-pass membrane protein and belongs to the G-protein coupled receptor 1 family. The activity of this receptor is mediated by G proteins which inhibit adenylyl cyclase, and different regions of this receptor molecule are required for the activation of different signaling pathways. A mutation in this gene results in somatostatin analog resistance. Alternatively spliced transcript variants have been identified in this gene.[provided by RefSeq, Feb 2010] (NCBI Entrez Gene Database, 6755)
Set type: biological term
Association: gene-biological term associations from literature-supported statements describing functions of genes
Measurement: association by literature curation

Genes (9):
CCR7 IGF1 IGFALS SSTR1 SSTR2 SSTR3 SSTR4 SSTR5 ZDHHC5
